Organism: Homo sapiens
Source: TFLink, small- and large-scale evidence (part 1 of 2)

Targets (4604):
A2M, A2ML1, AAAS, AADAT, AAMDC, AAMP, AAR2, ABCA2, ABCA3, ABCA5, ABCA6, ABCB10, ABCB4, ABCB6, ABCC10, ABCC12, ABCC3, ABCC4, ABCD3, ABCE1, ABHD12, ABHD13, ABHD16A, ABHD5, ABHD8,
ABITRAM, ABL1, ABLIM2, ABR, ABT1, ACAA1, ACAA2, ACACA, ACACB, ACAP3, ACAT1, ACBD4, ACE2, ACIN1, ACKR2, ACLY, ACOT11, ACOT6, ACOT7, ACOT9, ACOX1, ACOX2, ACOX3, ACP2, ACP3,
ACSF2, ACSL3, ACSL5, ACSL6, ACSM1, ACSM2A, ACSM2B, ACSM4, ACSM5, ACSS1, ACSS2, ACTB, ACTG1, ACTL6B, ACTMAP, ACTN3, ACTN4, ACTR3, ACTR3C, ACTR6, ACVR1, ACVR2A, ACVR2B, ACYP2, ADAM11,
ADAM15, ADAM22, ADAM33, ADAMTS1, ADAMTS12, ADAMTS6, ADAMTSL2, ADAMTSL3, ADAP1, ADAT2, ADCK5, ADCY7, ADCY9, ADCYAP1, ADGRA3, ADGRB2, ADGRB3, ADGRE2, ADGRL1, ADIPOR1, ADIPOR2, ADISSP, ADK, ADNP, ADORA2A,
ADPGK, ADPRS, ADRA1D, ADRM1, ADSS1, AEBP2, AFG1L, AFP, AGAP3, AGBL5, AGFG1, AGGF1, AGK, AGMAT, AGMO, AGPAT3, AGPS, AGR2, AGT, AGXT, AGXT2, AHCYL1, AHCYL2, AHNAK, AHNAK2,
AHR, AHSA2P, AHSG, AIFM2, AJUBA, AK4, AK7, AKAIN1, AKAP1, AKAP13, AKAP3, AKAP7, AKAP8L, AKIRIN1, AKR1A1, AKR1B10, AKR1C1, AKT1S1, AKTIP, ALAS1, ALB, ALDH16A1, ALDH1A2, ALDH3A1, ALDH3A2,
ALDH3B1, ALDH4A1, ALDOA, ALDOC, ALG1, ALG10, ALG10B, ALG1L1P, ALG3, ALG5, ALG6, ALK, ALKAL2, ALKBH1, ALKBH2, ALLC, ALPK1, AMBP, AMN1, AMOTL2, AMPD2, AMPD3, AMPH, AMZ1, AMZ2,
ANAPC10, ANAPC5, ANAPC7, ANGEL1, ANGPTL1, ANGPTL2, ANGPTL8, ANKHD1, ANKHD1-EIF4EBP3, ANKRD10, ANKRD11, ANKRD13B, ANKRD18A, ANKRD2, ANKRD20A4P, ANKRD36, ANKRD40, ANKRD46, ANO10, ANO4, ANO8, ANP32E, ANPEP, ANTKMT, ANTXR2,
ANXA10, ANXA11, ANXA2, ANXA6, ANXA9, AOC1, AP1G2, AP2A1, AP2A2, AP2S1, AP3B2, AP3D1, AP3M2, AP3S1, AP3S2, AP4E1, APBA1, APBA3, APBB1, APC, APLN, APLP2, APOA1, APOA5, APOB,
APOBEC3H, APOC2, APOC4, APOL1, APOL2, APOL4, APOO, APOOL, APP, APPBP2, APPL2, APTX, AQP3, AQP5, AQP6, AQR, ARAP3, ARF5, ARFGAP3, ARFGEF1, ARFGEF3, ARFIP1, ARFRP1, ARHGAP21, ARHGAP23,
ARHGAP24, ARHGAP25, ARHGAP26, ARHGAP4, ARHGDIG, ARHGEF1, ARHGEF10L, ARHGEF17, ARHGEF2, ARHGEF28, ARHGEF37, ARHGEF39, ARHGEF40, ARHGEF6, ARHGEF7, ARID1A, ARID1B, ARID2, ARID3B, ARID4A, ARL4A, ARL4D, ARL6IP5, ARL8B, ARMC8,
ARMH2, ARPC2, ARPC3, ARRB1, ARRDC1, ARRDC2, ARRDC3, ARSB, ARSD, ARSF, ART3, ART4, ARVCF, ASAH2B, ASAP2, ASB1, ASB13, ASB3, ASB6, ASB7, ASB9, ASCC2, ASGR1, ASGR2, ASPSCR1,
ASS1, ASXL2, ATAD2, ATF3, ATF5, ATF6, ATF7, ATF7-NPFF, ATF7IP, ATF7IP2, ATG12, ATG2A, ATG4B, ATG4D, ATG5, ATIC, ATL1, ATMIN, ATP11A, ATP1A3, ATP1A4, ATP23, ATP2B4, ATP5F1E, ATP5IF1,
ATP5MC2, ATP5MC3, ATP5MF, ATP5MF-PTCD1, ATP5MG, ATP5MK, ATP6V0A1, ATP6V0A2, ATP6V0A4, ATP6V0D1, ATP6V0E1, ATP6V1A, ATP6V1B2, ATP6V1G2, ATP6V1G2-DDX39B, ATP8B3, ATP9A, ATR, ATRAID, ATRIP, ATXN1, ATXN2L, ATXN7, ATXN7L3, AURKAIP1,
AUTS2, AVIL, AVPI1, AXIN2, AXL, AZI2, B2M, B3GAT3, B3GNT3, B3GNT5, B3GNT8, B4GALT2, B4GALT3, B4GALT4, BACH2, BAG4, BAHCC1, BAIAP2, BAMBI, BANF1, BAP1, BAP18, BARHL1, BASP1, BATF2,
BAX, BAZ2A, BBOX1, BBS1, BBS2, BBX, BCAM, BCAP29, BCAR1, BCAR3, BCKDHA, BCKDK, BCL6, BCL9, BCL9L, BCOR, BCR, BDH1, BDH2, BEND3, BEND6, BEST1, BFSP1, BGN, BHLHE40,
BICDL1, BICRA, BIK, BIN1, BIRC7, BIVM, BLM, BLMH, BLOC1S2, BLOC1S3, BLOC1S5, BLOC1S5-TXNDC5, BLOC1S6, BLTP3A, BLTP3B, BMF, BMI1, BMP1, BMPR1A, BMS1, BNIP1, BNIP2, BNIP3, BOLA3, BORCS8,
BPHL, BPIFB2, BPNT1, BPTF, BRD10, BRD2, BRD3, BRD4, BRF2, BRI3, BRI3BP, BRINP2, BROX, BSG, BSND, BST2, BTAF1, BTBD1, BTBD16, BTBD3, BTF3L4, BTG1, BTN3A2, BUD13, BUD31,
BYSL, C11orf40, C11orf52, C11orf68, C12orf57, C12orf76, C14orf180, C16orf86, C17orf75, C18orf21, C19orf12, C19orf44, C19orf53, C1D, C1orf105, C1orf185, C1orf232, C1orf56, C1RL, C2, C2CD2L, C2CD3, C2orf42, C2orf81, C3,
C3orf38, C3orf49, C4BPA, C4BPB, C4orf36, C5orf22, C5orf24, C6orf89, C8A, C8B, C8orf82, C9orf152, C9orf85, CA1, CA11, CA13, CA14, CA2, CA5A, CA9, CAB39, CABLES1, CABLES2, CABP1, CABP4,
CACNA1A, CACNA2D4, CACNB4, CACNG2, CACUL1, CADM4, CADPS, CADPS2, CALD1, CALHM4, CALM1, CALM2, CALM3, CALML6, CALR3, CALU, CAMK1, CAMK2D, CAMLG, CAMP, CAMTA2, CAND1, CAP1, CAPN1, CAPN10,
CAPN2, CAPN3, CAPS2, CAPZB, CARD10, CARD19, CARD8, CARF, CARHSP1, CARINH, CARMIL2, CASKIN2, CASP4, CASP6, CASP7, CASP9, CASS4, CASTOR3P, CAT, CATSPERB, CATSPERG, CATSPERZ, CAV1, CAVIN2, CBARP,
CBFA2T2, CBLN3, CBR1, CBS, CBX1, CBX2, CBX3, CBX4, CCDC106, CCDC107, CCDC117, CCDC124, CCDC125, CCDC134, CCDC138, CCDC15, CCDC150, CCDC154, CCDC157, CCDC159, CCDC160, CCDC17, CCDC170, CCDC183, CCDC192,
CCDC194, CCDC25, CCDC33, CCDC43, CCDC57, CCDC59, CCDC6, CCDC68, CCDC69, CCDC88A, CCDC88B, CCDC88C, CCDC91, CCDC92, CCDC9B, CCL15, CCL15-CCL14, CCL16, CCL20, CCM2, CCN2, CCN5, CCNC, CCND1, CCND3,
CCNE1, CCNH, CCNL2, CCNT1, CCNT2, CCNYL1, CCR10, CCT2, CCT3, CCT4, CCT5, CCT6B, CCT7, CCZ1, CCZ1B, CD163, CD22, CD248, CD274, CD2AP, CD300E, CD33, CD46, CD63, CD70,
CD72, CD9, CDC123, CDC14B, CDC25C, CDC26, CDC37L1, CDC42EP4, CDC42SE1, CDC73, CDCA2, CDCA3, CDCA7, CDCA8, CDH22, CDH23, CDH24, CDHR4, CDIN1, CDIP1, CDK11A, CDK15, CDK17, CDK5R1, CDK5RAP1,
CDK5RAP2, CDK5RAP3, CDK7, CDKL2, CDKL4, CDKN1A, CDKN1B, CDKN2AIP, CDKN2C, CDON, CDV3, CDYL, CDYL2, CEACAM1, CEACAM21, CEBPB, CEBPG, CELA3A, CELF1, CELF3, CELSR1, CENPA, CENPF, CENPI, CENPL,
CENPM, CENPO, CENPT, CENPU, CEP112, CEP120, CEP152, CEP170, CEP170B, CEP250, CEP55, CEP57, CEP68, CEP95, CERCAM, CERS4, CES2, CETN2, CFAP119, CFAP157, CFAP161, CFAP20, CFAP206, CFAP44, CFAP54,
CFAP57, CFAP65, CFAP68, CFAP69, CFAP74, CFAP97, CFDP1, CFHR4, CFI, CFL1, CFLAR, CGGBP1, CGNL1, CGRRF1, CHAC1, CHAC2, CHAMP1, CHCHD1, CHCHD10, CHCHD6, CHCT1, CHD1L, CHD3, CHD6, CHD9,
CHDH, CHI3L2, CHIA, CHIC2, CHKA, CHMP3, CHMP4C, CHN1, CHN2, CHODL, CHP1, CHRNA4, CHRNA7, CHST15, CHST3, CHST4, CIAO1, CIAO2A, CIAO2B, CIAPIN1, CIB1, CIB4, CIC, CIDEC, CIITA,
CILK1, CIMIP6, CIPC, CIRBP, CISD3, CISH, CITED2, CKB, CKS2, CLASP1, CLASP2, CLCN6, CLDN1, CLDN14, CLDN16, CLDN2, CLDN34, CLDN4, CLDN6, CLDN7, CLDND1, CLEC16A, CLEC2D, CLGN, CLIC2,
CLIC4, CLIP1, CLK2, CLK3, CLMP, CLNS1A, CLOCK, CLPB, CLPTM1, CLPTM1L, CLSPN, CLTC, CLTCL1, CLU, CLUL1, CLVS1, CMC2, CMSS1, CMTM3, CMTM6, CMTR1, CMTR2, CNDP2, CNGA1, CNGB1,
CNIH2, CNNM3, CNOT11, CNOT12, CNOT6, CNP, CNPPD1, CNRIP1, CNTD1, CNTLN, CNTNAP1, COA3, COA6, COASY, COBLL1, COG3, COG5, COL16A1, COL19A1, COL1A1, COL27A1, COL4A2, COL6A5, COL7A1, COL8A2,
COL9A1, COMMD1, COMMD2, COMMD4, COMMD5, COMMD6, COPB1, COPB2, COPG2, COPS4, COPS5, COPS6, COPS7B, COPS8, COPZ1, COQ5, COQ8B, COQ9, CORO1A, CORO1C, CORO6, COX16, COX6B2, COX8A, CP,
CPD, CPE, CPEB2, CPEB3, CPLX2, CPN2, CPOX, CPSF1, CPSF3, CPSF4, CPT1A, CPT2, CPTP, CPVL, CRADD, CRAT, CRB1, CREB1, CREB3, CREB3L1, CREB5, CREBL2, CRELD1, CRIM1, CRIP1,
CRIP2, CRIPAK, CRIPTO, CRISPLD2, CRKL, CRLF3, CRLS1, CRTAP, CRTC3, CRY2, CRYAB, CRYM, CS, CSAD, CSF1, CSF3R, CSMD1, CSNK1D, CSNK2A1, CSNK2B, CSPG4, CSPG5, CSPP1, CSRNP1, CSRP1,
CST3, CST5, CST9, CSTPP1, CTDSPL2, CTHRC1, CTNNA1, CTNNAL1, CTNNB1, CTNNBL1, CTNND1, CTNS, CTSA, CTSB, CTSD, CTSH, CTSZ, CTTN, CTXN2, CUEDC1, CUL4A, CUL7, CUX1, CWC27, CX3CL1,
CXCL2, CXCL8, CXCR6, CXorf38, CXXC5, CYB5A, CYB5B, CYB5R3, CYB5R4, CYB5R5, CYBC1, CYBRD1, CYFIP1, CYGB, CYLD, CYP17A1, CYP27B1, CYP2J2, CYP2R1, CYP39A1, CYP3A43, CYP3A5, CYP4A11, CYP4F11, CYP4F12,
CYP4F2, CYP4F3, CYP4F8, CYP7A1, CYP8B1, CYREN, CYRIB, CYTH1, CYTH3, DAAM1, DAB2IP, DACT3, DAG1, DAGLA, DAGLB, DAP, DAPK2, DAPP1, DARS1, DARS2, DAZAP2, DBNDD2, DCAF11, DCAF17, DCAF4L2,
DCAF6, DCAF7, DCAF8, DCBLD2, DCDC2B, DCHS2, DCK, DCP1A, DCPH1, DCTD, DCTN1, DCTN2, DCTN4, DCUN1D2, DCUN1D3, DCUN1D4, DDAH2, DDB1, DDB2, DDC, DDIT4, DDR1, DDR2, DDX1, DDX19A,
DDX41, DDX47, DDX5, DDX51, DDX54, DDX55, DEAF1, DECR1, DECR2, DEF6, DEK, DELE1, DEMA1, DENND10, DENND1A, DENND3, DENND4B, DENND5A, DENND6A, DEPDC4, DEPDC5, DEPP1, DESI1, DESI2, DGAT2,
DGCR2, DGCR8, DGKA, DGKD, DGUOK, DHCR24, DHCR7, DHODH, DHPS, DHRS13, DHRS2, DHRS4L2, DHX32, DHX40, DHX8, DHX9, DIABLO, DIAPH1, DIAPH3, DICER1, DIDO1, DIO1, DIP2A, DIP2B, DIP2C,
DIPK1A, DIPK1B, DIS3L, DISC1, DIXDC1, DKKL1, DLC1, DLG2, DLG3, DLG5, DLGAP4, DMAC2L, DMAP1, DMBX1, DMGDH, DMKN, DMTN, DMXL2, DNAAF3, DNAH1, DNAH11, DNAH7, DNAI1, DNAJB1, DNAJB12,
DNAJB2, DNAJB4, DNAJB5, DNAJB6, DNAJC11, DNAJC16, DNAJC19, DNAJC2, DNAJC28, DNAJC4, DNAJC6, DNER, DNHD1, DNLZ, DNM3, DNMT1, DNMT3A, DNPH1, DNTTIP2, DOCK4, DOCK6, DOHH, DOK3, DOK7, DOLK,
DONSON, DOP1B, DOT1L, DPAGT1, DPH1, DPH5, DPH6, DPH7, DPP3, DPP4, DPP8, DPP9, DPY19L3, DPY19L4, DR1, DRAP1, DRC9, DRD3, DRG1, DRG2, DROSHA, DSCC1, DSP, DST, DSTYK,
DTX4, DUS1L, DUS4L, DUSP1, DUSP14, DUSP19, DUSP29, DUSP4, DUSP9, DYM, DYNC1H1, DYNC2I2, DYNLL1, DYNLT3, DYSF, E2F3, E2F6, E2F8, EBPL, ECE2, ECH1, ECI1, ECPAS, EDC4, EEF1A1,
EEF1AKMT1, EEF1AKMT2, EEF1AKMT4, EEF1AKMT4-ECE2, EEF1D, EEF2K, EEF2KMT, EEFSEC, EEPD1, EFCAB12, EFCAB13, EFCAB14, EFL1, EFNA1, EFNA3, EFNA4, EFNB1, EFR3B, EGLN2, EGR2, EHBP1L1, EHD4, EHMT1, EHMT2, EID3,
EIF1, EIF1AD, EIF2AK1, EIF2AK4, EIF2B3, EIF2B5, EIF2D, EIF2S2, EIF2S3, EIF3F, EIF3G, EIF4A1, EIF4A3, EIF4B, EIF4E3, EIF4EBP2, EIF4EBP3, EIF4G1, EIF4H, ELAC2, ELANE, ELF1, ELF2, ELF3, ELK4,
ELL, ELL3, ELMO1, ELMO2, ELOVL1, ELOVL2, ELOVL6, ELP1, ELP6, EMC1, EMC10, EMG1, EMID1, EML1, EML2, EML3, EMP2, ENC1, ENKD1, ENO3, ENOPH1, ENOSF1, ENOX2, ENPEP, ENPP1,
ENPP3, ENTPD8, ENTREP3, EOLA1, EOLA2, EPAS1, EPB41L4B, EPB41L5, EPC1, EPG5, EPHA1, EPHA2, EPHB3, EPHB4, EPHB6, EPHX1, EPM2A, EPN1, EPN3, EPO, EPRS1, EPS15, EPS8, EPS8L1, EPS8L2,
EPS8L3, EPX, ERBB2, ERCC1, ERF, ERGIC2, ERICH4, ERICH6, ERLIN1, ERLIN2, ERMAP, ERMP1, ERRFI1, ERV3-1, ESPN, ESPNL, ESR2, ESRP2, ESRRA, ESYT1, ETDC, ETFA, ETNK2, ETS2, ETV2,
ETV3, ETV4, EVA1A, EVA1C, EVI5L, EVL, EXD2, EXD3, EXO1, EXOC2, EXOC3L1, EXOC3L4, EXOC7, EXOSC3, EXOSC5, EXOSC6, EXTL2, EXTL3, EZH2, F10, F11, F12, F2, F2RL1, F2RL3,
F7, F9, FA2H, FAAH, FAAP100, FAAP20, FABP1, FADS1, FADS2, FAF1, FAH, FAM107B, FAM117A, FAM117B, FAM120AOS, FAM133B, FAM13A, FAM162A, FAM168A, FAM168B, FAM169A, FAM178B, FAM181A, FAM184A, FAM186A,
FAM220A, FAM221A, FAM228B, FAM237A, FAM3C, FAM47E, FAM53B, FAM53C, FAM76B, FAM78B, FAM86B1, FAM9C, FAN1, FANCA, FANCB, FANCC, FANCD2, FANCE, FANCI, FANCL, FANK1, FARP1, FASN, FASTK, FASTKD1,
FAT1, FAXDC2, FBF1, FBLL1, FBRS, FBXL5, FBXO10, FBXO15, FBXO2, FBXO25, FBXO27, FBXO28, FBXO31, FBXO38, FBXO4, FBXO44, FBXO45, FBXO6, FBXO7, FBXW8, FCHSD2, FCRLB, FDFT1, FDX2, FDXACB1,
FEN1, FER, FERMT2, FERMT3, FES, FGA, FGD6, FGF1, FGF11, FGF21, FGFR2, FGFR4, FGFRL1, FGG, FGGY, FGL1, FHIP1A, FHIT, FHL2, FIBP, FIGN, FIGNL1, FILIP1L, FITM1, FIZ1,
FKBP14, FKBP1B, FKBP2, FKBP9, FKSG59, FKTN, FLNA, FLNB, FLOT1, FLT3LG, FLVCR2, FLYWCH2, FMN2, FMNL2, FMNL3, FMO1, FMO4, FNBP1, FNBP1L, FNBP4, FNIP1, FNIP2, FNTA, FOSL2, FOXA2,
FOXH1, FOXJ3, FOXN2, FOXN3, FOXO3, FOXP1, FOXRED2, FPGT, FPR1, FRA10AC1, FRAS1, FRG1, FRK, FRMD4B, FRMD5, FRMD8, FRRS1, FRS2, FRS3, FRY, FRYL, FSAF1, FSCN3, FST, FSTL3,
FTL, FUBP1, FUCA2, FUT1, FUT3, FUT5, FUT8, FUZ, FXN, FXYD2, FYN, FYRD1, FZD2, FZD5, FZD9, FZR1, G0S2, G2E3, G6PC1, G6PC3, G6PD, GAB1, GABARAP, GABARAPL2, GABRE,
GABRG3, GABRQ, GAD1, GADD45A, GADD45B, GADD45G, GAL3ST4, GALNS, GALNT12, GALNT9, GALNTL5, GALT, GAMT, GANAB, GARIN1B, GARIN5A, GARS1, GASK1B, GAST, GATA1, GATAD2A, GATAD2B, GATC, GBA1, GBE1,
GCAT, GCFC2, GCH1, GCHFR, GCK, GCM1, GCN1, GDAP2, GDE1, GDF15, GDF3, GDF5, GDI2, GDPD3, GDPGP1, GET1, GET4, GFER, GFI1B, GFM1, GFM2, GFRA3, GFUS, GGA2, GGACT,
GGT1, GGT5, GHRHR, GHRL, GID8, GIGYF2, GINM1, GINS4, GIPC2, GIT1, GJB1, GLDC, GLI4, GLIS3, GLMN, GLMP, GLOD5, GLRA1, GLS2, GLT8D1, GLT8D2, GLTPD2, GLUD1, GLUD2, GLYATL1,
GMDS, GMEB2, GNA12, GNAI2, GNAO1, GNAS, GNAT2, GNB1L, GNB2, GNB5, GNE, GNG2, GNG4, GNPAT, GNPTAB, GNPTG, GOLGA2, GOLGA3, GOLGA7B, GOLIM4, GORASP1, GOSR1, GOT1, GOT2, GP2,
GPANK1, GPAT3, GPAT4, GPD1, GPD1L, GPLD1, GPN2, GPR108, GPR158, GPR176, GPR35, GPR37L1, GPR6, GPR61, GPRC5C, GPS2, GPT, GPX4, GRAMD1A, GRAMD4, GRB7, GREB1, GRIA2, GRIA3, GRIN1,
GRK6, GRM1, GRM2, GSAP, GSDMC, GSDMD, GSE1, GSK3B, GSKIP, GSN, GSPT1, GSTA4, GSTO1, GSX1, GTF2A1, GTF2B, GTF3C3, GTF3C5, GTF3C6, GTPBP2, GTPBP3, GTPBP4, GUCA2B, GUCD1, GUK1,
GULP1, GUSB, GYG2, H1-0, H1-10, H2AC11, H2AC4, H2BC4, H3-3A, H4C1, HAAO, HACE1, HADHA, HADHB, HAGH, HAL, HAMP, HAO1, HBEGF, HBG1, HBP1, HCFC2, HCN3, HDAC2, HDAC5,
HDGFL2, HECTD3, HELB, HELQ, HEMK1, HERC5, HES1, HES5, HEXD, HEXIM1, HEXIM2, HEY1, HGD, HHATL, HHEX, HIBCH, HID1, HIF3A, HIGD1A, HIKESHI, HINT3, HIP1, HIP1R, HIRA, HIVEP2,
HLA-A, HLA-DMA, HMCN2, HMGA1, HMGA2, HMGB1, HMGCS1, HMGN5, HMGXB3, HMOX2, HMX3, HNF1A, HNRNPA1, HNRNPA2B1, HNRNPDL, HNRNPH1, HNRNPH3, HNRNPLL, HNRNPU, HNRNPUL1, HOMER1, HOMER2, HOOK2, HOOK3, HOXB13,
HOXB2, HOXB3, HOXB6, HOXC6, HOXC9, HP, HPCAL1, HPD, HPDL, HPF1, HPGD, HPN, HPS3, HPS4, HPSE, HPX, HRAS, HRC, HRCT1, HRH3, HROB, HS3ST2, HSBP1L1, HSD17B11, HSD17B2,
HSD17B4, HSD3B7, HSDL2, HSF2BP, HSF4, HSP90AA1, HSP90B1, HSPA1A, HSPA1B, HSPA2, HSPA5, HSPA8, HSPB1, HSPB9, HSPBP1, HSPG2, HTR1A, HTR3A, HTR5A, HTT, HUS1, HVCN1, HYAL2, HYAL3, HYCC2,
IBTK, ICAM1, ICAM4, ICMT, ID1, ID2, ID3, IDH1, IDH3A, IER2, IER3, IER5L, IFI30, IFI35, IFI44L, IFI6, IFITM3, IFRD2, IFT122, IFT140, IFT20, IFT38, IFT43, IFT52, IFT56,
IFT74, IFT88, IGBP1, IGDCC3, IGF1, IGF1R, IGF2, IGFBP1, IGFBP5, IGFL4, IGHMBP2, IGKC, IGSF10, IGSF23, IGSF9, IKBKB, IKBKG, IKZF1, IKZF3, IL10, IL10RB, IL11RA, IL13RA1, IL17RB, IL18R1,
IL18RAP, IL1B, IL1R1, IL1RAP, IL1RN, IL34, IL4I1, IL5, IL6R, IL6ST, ILK, ILKAP, IMPA1, IMPA2, INAVA, INCENP, INF2, ING2, INHBE, INKA1, INPP1, INPP4A, INPP5A, INPP5D, INPP5J,
INSIG1, INSR, INTS1, INTS10, INTS11, INTS14, INTS4, INTS5, INTS7, INTS8, IP6K2, IPO13, IPO4, IQCN, IQGAP2, IQSEC2, IREB2, IRF1, IRF2, IRF2BP2, IRF2BPL, IRF9, IRGQ, IRS1, IRS4,
IRX4, ISCU, ISG15, ISL2, ISLR, ISLR2, ISOC2, ISYNA1, ITFG2, ITGA2B, ITGA3, ITGA5, ITGA7, ITGAX, ITGB1, ITGB1BP1, ITGB2, ITGB5, ITGB7, ITIH1, ITIH2, ITIH4, ITIH5, ITLN1, ITM2C,
ITPA, ITPKC, ITPR1, ITPR2, ITPR3, ITPRID2, ITSN1, IVD, JADE1, JAGN1, JAML, JARID2, JCAD, JDP2, JKAMP, JMJD1C, JMJD4, JMJD6, JPH4, JPT2, JRK, JSRP1, JUNB, KANK2, KANK4,
KANSL1, KANSL1L, KANSL2, KANSL3, KAT2A, KAT5, KAT6A, KAT6B, KAT8, KATNA1, KAZALD1, KBTBD2, KBTBD4, KBTBD6, KBTBD7, KCNAB1, KCNAB2, KCNH1, KCNH2, KCNH6, KCNH8, KCNIP3, KCNJ10, KCNK1, KCNK12,
KCNN4, KCTD1, KCTD11, KCTD14, KCTD18, KCTD5, KCTD6, KCTD9, KDELR2, KDM1A, KDM2B, KDM3B, KDM4A, KDM4B, KDM4C, KDM5D, KDM8, KDSR, KEAP1, KHDC1, KHK, KHNYN, KIAA0319L, KIAA0825, KIAA1217,
KIF11, KIF13A, KIF16B, KIF18A, KIF21B, KIF2A, KIF3B, KIFAP3, KIFC3, KLB, KLF1, KLF10, KLF11, KLF13, KLF14, KLF6, KLHDC8B, KLHL2, KLHL20, KLHL22, KLHL23, KLHL27, KLHL28, KLHL32, KLHL42,
KLHL7, KLK8, KLKB1, KLLN, KLRK1, KMT2C, KMT5A, KMT5B, KMT5C, KPNB1, KPTN, KRT14, KRT15, KRT17, KRT18, KRT36, KRT40, KRT72, KRT8, KRT80, KRTAP3-1, KRTCAP2, KSR1, KYAT1, L2HGDH,
L3HYPDH, L3MBTL1, LACTBL1, LAIR1, LALBA, LAMA5, LAMB3, LAMC1, LAMC3, LAMP1, LAMTOR5, LAP3, LARGE2, LARP1, LASP1, LATS1, LATS2, LCAT, LCE1F, LCK, LCN15, LCN8, LCOR, LDAH, LDHA,
LDLR, LDLRAD4, LDLRAP1, LEMD2, LEMD3, LEPR, LEPROT, LEPROTL1, LETM2, LETMD1, LFNG, LGALS1, LGALS12, LGALS13, LGALS14, LGALS2, LGALS3BP, LGALS9, LGMN, LGR4, LGR5, LGR6, LHFPL4, LHFPL5, LHX9,
LIG1, LIG4, LIMCH1, LIMD1, LIME1, LIMK2, LIMS2, LIN54, LINC03040, LINS1, LITAFD, LLGL2, LMAN2L, LMBR1, LMBRD1, LMF2, LMLN, LMNA, LMNTD1, LMNTD2, LMO7, LMTK2, LNPEP, LNPK, LOC102724560,
LOC400499, LONP2, LONRF1, LONRF3, LOX, LPAR6, LPCAT1, LPGAT1, LPIN1, LPIN2, LPP, LRATD2, LRBA, LRCH1, LRG1, LRIG1, LRIG3, LRMDA, LRP1, LRP10, LRP12, LRRC27, LRRC28, LRRC46, LRRC47,
LRRC52, LRRC59, LRRC61, LRRC71, LRRC75B, LRRC8A, LRRC9, LRRD1, LRRIQ3, LRRK1, LRRN4, LSM14A, LSM8, LSP1, LTBP1, LTBP3, LTBP4, LTO1, LYN, LYPLA2, LYRM2, LYRM9, LYZ, LZIC, LZTS2,
MAB21L3, MAB21L4, MACF1, MACIR, MAD1L1, MAD2L1, MADCAM1, MADD, MAEA, MAF, MAF1, MAFB, MAFF, MAFG, MAFK, MAG, MAGED2, MAGOH, MAJIN, MALSU1, MAMDC2, MAML3, MAN1A1, MAN1C1, MAN2A2,
MAOA, MAP1A, MAP1B, MAP1LC3B, MAP2K2, MAP2K3, MAP3K13, MAP3K3, MAP3K5, MAP3K8, MAP4, MAP4K1, MAP4K2, MAP4K4, MAP4K5, MAPDA, MAPK11, MAPK13, MAPK14, MAPK3, MAPK6, MAPK8IP2, MAPK8IP3, MAPKAP1, MAPKAPK3,
MAPKAPK5, MAPKBP1, MARCHF2, MARCHF4, MARCHF5, MARCHF8, MARF1, MARK4, MARS1, MARS2, MARVELD3, MAT2A, MATCAP1, MATN1, MAZ, MBD3, MBD5, MBL2, MBLAC1, MBNL1, MBNL3, MBP, MBTPS1, MBTPS2, MC1R,
MC3R, MC5R, MCAM, MCAT, MCC, MCCC1, MCF2L, MCF2L2, MCFD2, MCIDAS, MCM10, MCM4, MCM8, MCRIP2, MCRS1, MCU, MDC1, MDH1, MDM2, MDN1, MEAF6, MED12L, MED13L, MED15, MED18,
MED19, MED20, MED21, MED23, MED24, MED25, MED4, MEF2A, MEF2C, MEF2D, MEIS1, MEIS2, MEMO1, MEP1A, MERTK, MESD, MESP1, MET, METAP1, METAP1D, METAP2, METRN, METTL14, METTL15, METTL25,
METTL26, METTL2B, METTL6, METTL8, MFAP3L, MFAP4, MFF, MFSD1, MFSD11, MFSD2B, MFSD6, MGAT5, MGLL, MGRN1, MIA2, MIB1, MIB2, MICAL1, MICU2, MID1IP1, MIDEAS, MIDN, MIEF1, MIEN1, MIF4GD,
MILR1, MINDY2, MIOX, MIPEP, MIR1915HG, MISP3, MIX23, MKKS, MKRN1, MLC1, MLF2, MLLT1, MLLT10, MLPH, MLX, MLYCD, MMEL1, MMP11, MMP15, MMP17, MMP19, MMP2, MMRN1, MMRN2, MMS19,
MMS22L, MNT, MOB4, MOCOS, MOGAT1, MOGAT3, MOK, MON2, MORF4L1, MORF4L2, MORN1, MOSMO, MOSPD2, MOV10, MOV10L1, MPC1, MPC2, MPDZ, MPIG6B, MPP1, MPP2, MPP3, MPPED2, MPZL3, MRAP,
MRAS, MRO, MROH1, MRPL1, MRPL10, MRPL12, MRPL20, MRPL21, MRPL24, MRPL33, MRPL34, MRPL37, MRPL38, MRPL39, MRPL40, MRPL44, MRPL45, MRPL46, MRPL50, MRPL55, MRPL58, MRPL9, MRPS10, MRPS11, MRPS17

Transcription factor: NFIA (nuclear factor I A)
